Gene set: Nuclear transport factor 2
Species: Homo sapiens
Database: Enrichr library InterPro Domains 2019
Set type: genes whose proteins contain a domain or belong to a family
Resource: https://www.ebi.ac.uk/interpro/

Genes (9):
- NUTF2 (nuclear transport factor 2)
- NXF2 (nuclear RNA export factor 2)
- NXF3 (nuclear RNA export factor 3)
- NXF1 (nuclear RNA export factor 1)
- NXF2B (nuclear RNA export factor 2B)
- G3BP2 (G3BP stress granule assembly factor 2)
- NXT1 (nuclear transport factor 2 like export factor 1)
- NXT2 (nuclear transport factor 2 like export factor 2)
- G3BP1 (G3BP stress granule assembly factor 1)
